Gene list: YAK1
Organism: Saccharomyces cerevisiae
Source: YeastEnrichr library PPI Hubs BioGRID 2018
Set type: interaction partners of the named gene

Genes (71):
GLT1, DNM1, TPK1, GSR1, RPL23B, UBR1, ADK2, UBX7, TSA2, SWD1, UBP15, YPL247C, TPK2, NFS1, CRM1, YBL055C, BMH1, GLY1, YKL091C, HEK2, SEF1, DIA2, FOL2, NAB2, HEF3,
CDC40, IES5, DHH1, CCR4, DCS2, VPS1, FKS1, POP2, CDC39, HSF1, YRA1, MSN2, SKA1, XRN1, RAD50, HAP1, PTK2, VIP1, IFH1, ESS1, SPS1, DCS1, RDS2, LCP5, GDB1,
PUF3, CRF1, BMH2, SSB2, AMD1, ISW1, VMA7, YJL206C, CSC1, BCK1, CPR3, NOB1, CAF20, YAK1, UBP3, AHP1, ELA1, COX15, RIB4, RTR1, HRT1
